Set: MP_TRUE_HERMAPHRODITISM
Species: Mus musculus
Database: MSigDB 2026.2.Mm, Mammalian Phenotype Ontology
Description: the presence of both unequivocal ovarian tissue and testicular elements in the same individual regardless of karyotype; these two tissue types may be present in the same gonad (ovotestis) or may be present as separate ovaries and testis tissue elements in the same individual regardless of sex chromosome complement
Exact source: MP:0002213

Members (5):
- Cbx2 (chromobox 2)
- Gata4 (GATA binding protein 4)
- Sry (sex determining region of Chr Y)
- Porcn (porcupine O-acyltransferase)
- Zfpm2 (zinc finger protein, multitype 2)
